glycogenolysis
Homo sapiens, Harmonizome dataset HumanCyc Pathways

The chemical reactions and pathways resulting in the breakdown of glycogen, a polydisperse, highly branched glucan composed of chains of D-glucose residues. (Gene Ontology, GO_0005980)

Link: http://humancyc.org/HUMAN/NEW-IMAGE?type=PATHWAY&object=PWY-5941
Set type: pathway
Association: protein-pathway associations from curated pathways
Measurement: association by literature curation

Genes (9):
PYGL, G6PC2, AGL, G6PC3, PYGB, PGM2, PGM1, PYGM, G6PC1
